Relations of Homo sapiens NGDN in curated interaction databases, through Pathway Commons

NGDN interacts with AATF (IntAct/BioGRID) [PMID 25416956, 30021884, 31363146, 33961781, 35271311]; ABT1 (BioGRID) [PMID 33961781]; ACE2 (BioGRID) [PMID 36057605]; ADARB1 (BioGRID) [PMID 33961781]; ANOS1 (BioGRID) [PMID 33961781]; APOBEC3C (BioGRID) [PMID 33961781]; AURKA (IntAct/BioGRID) [PMID 32707033]; BECN1 (IntAct/BioGRID) [PMID 26496610]; BORA (IntAct/BioGRID) [PMID 26496610]; CDH1 (BioGRID) [PMID 25468996]; CHD3 (BioGRID) [PMID 28977666]; CSNK2B (IntAct/BioGRID) [PMID 32296183]; DCPS (BioGRID) [PMID 29478914]; DDA1 (BioGRID) [PMID 37689310]; DDX10 (BioGRID) [PMID 33961781]; DGCR8 (BioGRID) [PMID 33961781]; DOT1L (BioGRID) [PMID 35850772]; ENG (IntAct/BioGRID) [PMID 31540324]; ESF1 (BioGRID) [PMID 33961781]; ESR1 (IntAct/BioGRID) [PMID 31527615]; ESR2 (BioGRID) [PMID 29509190]; FBXW11 (BioGRID) [PMID 33961781]; FGF13 (BioGRID) [PMID 33961781]; FGFBP1 (BioGRID) [PMID 33961781]; FOXA1 (BioGRID) [PMID 27926873].
NGDN interacts with GLI4 (BioGRID) [PMID 33961781]; GPATCH4 (IntAct/BioGRID) [PMID 28514442, 33961781]; H1-1 (BioGRID) [PMID 26186194]; H1-3 (BioGRID) [PMID 33961781]; H1-6 (IntAct/BioGRID) [PMID 28514442, 33961781]; H1-7 (BioGRID) [PMID 33961781]; H2AB2 (BioGRID) [PMID 33961781]; H2AB3 (BioGRID) [PMID 33961781]; H2AC11 (BioGRID) [PMID 33961781]; H2AC13 (BioGRID) [PMID 33961781]; H2AC15 (BioGRID) [PMID 33961781]; H2AC16 (BioGRID) [PMID 33961781]; H2AC17 (BioGRID) [PMID 33961781]; H4C1 (BioGRID) [PMID 30804502]; H4C11 (BioGRID) [PMID 30804502]; H4C12 (BioGRID) [PMID 30804502]; H4C13 (BioGRID) [PMID 30804502]; H4C14 (BioGRID) [PMID 30804502]; H4C15 (BioGRID) [PMID 30804502]; H4C16 (BioGRID) [PMID 30804502]; H4C2 (BioGRID) [PMID 30804502]; H4C3 (BioGRID) [PMID 30804502]; H4C4 (BioGRID) [PMID 30804502]; H4C5 (BioGRID) [PMID 30804502]; H4C6 (BioGRID) [PMID 30804502].
NGDN interacts with H4C8 (BioGRID) [PMID 30804502]; H4C9 (BioGRID) [PMID 30804502]; HDLBP (BioGRID) [PMID 36244648]; HMGB1 (IntAct/BioGRID) [PMID 29721183]; IFI16 (IntAct/BioGRID) [PMID 25665578, 25693804]; KIF23 (BioGRID) [PMID 31586073]; KLC3 (IntAct/BioGRID) [PMID 26496610]; KRR1 (BioGRID) [PMID 33961781]; LIN28A (BioGRID) [PMID 33961781]; MFAP1 (IntAct/BioGRID) [PMID 32296183]; MNDA (IntAct/BioGRID) [PMID 25665578]; MYC (BioGRID) [PMID 29467282, 35013218, 36424410]; MYCN (BioGRID) [PMID 35013218]; NAT10 (BioGRID) [PMID 33961781]; NEIL1 (BioGRID) [PMID 33961781]; NMRAL1 (BioGRID) [PMID 31796584]; NOL10 (IntAct/BioGRID) [PMID 28514442, 33961781]; NOM1 (IntAct/BioGRID) [PMID 32296183]; NPM1 (BioGRID) [PMID 33961781]; NR2C2 (BioGRID) [PMID 30463901]; NR3C1 (BioGRID) [PMID 31182584]; OASL (BioGRID) [PMID 33961781]; PKN3 (IntAct/BioGRID) [PMID 32707033]; PLEKHA4 (BioGRID) [PMID 31091453]; PRKD2 (IntAct/BioGRID) [PMID 26496610].
NGDN interacts with PRKG1 (IntAct/BioGRID) [PMID 32707033]; RAF1 (BioGRID) [PMID 36244648]; RARA (BioGRID) [PMID 33961781]; RBM19 (BioGRID) [PMID 33961781]; RBM4B (BioGRID) [PMID 33961781]; RIOK1 (BioGRID) [PMID 21081503]; RNF2 (BioGRID) [PMID 24457600]; RPL11 (BioGRID) [PMID 33961781]; RPL13 (BioGRID) [PMID 33961781]; RPL13A (BioGRID) [PMID 33961781]; RPL17 (BioGRID) [PMID 33961781]; RPL18A (IntAct/BioGRID) [PMID 28514442]; RPL19 (BioGRID) [PMID 33961781]; RPL23AP32 (BioGRID) [PMID 33961781]; RPL3 (BioGRID) [PMID 33961781]; RPL31 (BioGRID) [PMID 33961781, 34079125]; RPL4 (BioGRID) [PMID 33961781]; RPL7A (BioGRID) [PMID 33961781]; RPLP0 (BioGRID) [PMID 33961781]; RPS10 (BioGRID) [PMID 33961781]; RPS14 (IntAct/BioGRID) [PMID 28514442, 33961781]; RPS19 (BioGRID) [PMID 33961781]; RPS2 (IntAct/BioGRID) [PMID 26186194, 28514442, 33961781]; RPS24 (BioGRID) [PMID 33961781, 34079125]; RPS3 (BioGRID) [PMID 33961781].
NGDN interacts with RPS3A (BioGRID) [PMID 33961781]; RPS6 (IntAct/BioGRID) [PMID 29568061, 33961781, 34079125]; RPS8 (BioGRID) [PMID 26186194, 33961781]; RPS9 (BioGRID) [PMID 33961781]; RPSA (BioGRID) [PMID 33961781]; RPSA2 (BioGRID) [PMID 33961781]; RRP1B (IntAct) [PMID 20926688]; SLC16A1 (IntAct/BioGRID) [PMID 30021884]; SNIP1 (BioGRID) [PMID 30404004]; SRP14 (BioGRID) [PMID 33961781]; SRPK2 (BioGRID) [PMID 26167880]; SRSF1 (BioGRID) [PMID 33961781]; SRSF6 (BioGRID) [PMID 33961781]; STAU1 (BioGRID) [PMID 36232890]; SUZ12 (BioGRID) [PMID 24457600]; TMEM192 (BioGRID) [PMID 33545068]; TNIP2 (BioGRID) [PMID 27609421]; TPX2 (BioGRID) [PMID 33961781]; UTP3 (BioGRID) [PMID 26344197]; WDR46 (BioGRID) [PMID 28514442]; ZBTB2 (BioGRID) [PMID 33301849]; ZC3H18 (BioGRID) [PMID 29298432]; ZNF346 (BioGRID) [PMID 33961781]; ZNF467 (BioGRID) [PMID 33961781]; ZNF512 (IntAct/BioGRID) [PMID 28514442, 33961781].
NGDN interacts with ZNF574 (BioGRID) [PMID 33961781]; ZRANB1 (BioGRID) [PMID 35944360].
NGDN is in a complex with AATF (CORUM) [PMID 27599843]; NOL10 (CORUM) [PMID 27599843].